GO term: dihydrofolate metabolic process
Species: Schizosaccharomyces pombe
Database: Gene Ontology annotations
Description: The chemical reactions and pathways involving dihydrofolate, the dihydroxylated derivative of folate.
Identifier: GO:0046452
Synonyms: dihydrofolate metabolism
Parent terms: is a folic acid-containing compound metabolic process; is a dicarboxylic acid metabolic process
Child terms with annotated genes: dihydrofolate biosynthetic process (1)
Aspect: biological process
Evidence codes: IBA biological aspect of ancestor

Genes annotated directly (1):
- dfr1 (dihydrofolate reductase/ lysophospholipase fusion protein Dfr1): involved in, IBA

Further genes annotated to more specific terms (1):
- fol3 (folylpolyglutamate synthase)
